positive regulation of secretion (GO:0051047)
Caenorhabditis elegans, WormEnrichr library GO Biological Process GeneRIF Predicted zscore

Set type: genes predicted for the term from their co-expression with genes already linked to it

Genes (200):
abts-3, ace-2, acy-3, aex-3, apa-2, atgp-1, B0198.3, bam-2, bar-1, bug-1, C26D10.6, C34F6.10, camt-1, cca-1, cdh-1, ceh-18, cest-26, cfi-1, ckr-2, cla-1, cpna-5, daf-4, daf-5, daf-8, deb-1,
dep-1, dgk-1, dgk-5, dip-2, dlk-1, dmsr-8, dnbp-1, dyn-1, egl-10, egl-15, egl-19, egl-2, egl-44, egl-8, exc-5, exc-7, F10G8.8, F21D12.3, F26F12.3, F28C1.3, F28E10.1, F32B5.7, F33G12.6, F43B10.1, fdgt-1,
fln-2, fmil-1, frm-3, frm-7, gap-1, gbb-1, gcy-22, gei-1, gfrl-1, glt-4, gpa-7, gpcp-1, H10E21.5, H11E01.3, hda-4, hif-1, hlb-1, hlh-30, ida-1, ilcr-1, inx-1, jac-1, jnk-1, jph-1, K02A6.3,
K05F1.6, K09F5.6, kcc-2, kin-1, kin-2, kin-29, klc-2, klp-4, kpc-1, lad-2, lev-10, lfi-1, lgc-39, lim-9, lin-14, lin-17, lin-18, lin-2, lin-59, madd-2, marc-5, max-1, mca-3, mef-2, mgl-2,
mig-39, miz-1, mlk-1, mnk-1, mpz-1, mrp-1, ncr-1, ncx-2, nep-11, nep-2, nep-21, nhr-119, nhr-88, nhx-4, nkb-1, nlg-1, nlr-1, nrx-1, olrn-1, pan-1, par-1, pde-4, pde-6, pes-7, pitp-1,
plc-1, plx-1, plx-2, pry-1, ptp-1, ptp-3, qui-1, rbc-1, rbf-1, rgs-6, rhgf-1, rig-3, rig-6, rpm-1, rpy-1, rsf-1, sad-1, saeg-1, sem-4, shn-1, slo-1, slo-2, sma-9, soc-2, spc-1,
spv-1, sup-37, syd-1, syg-1, T13H5.1, T23F2.2, T28D6.4, tax-6, tmc-1, toe-4, tpa-1, trk-1, tub-2, twk-2, unc-10, unc-103, unc-104, unc-13, unc-14, unc-16, unc-2, unc-33, unc-36, unc-43, unc-44,
unc-49, unc-53, unc-64, unc-68, unc-70, unc-73, unc-79, unc-80, unc-82, unc-83, unc-9, vhp-1, W03G11.4, W06H8.6, wdfy-3, wdr-62, xbx-5, Y43F8C.3, Y54G2A.26, Y64G10A.7, zag-1, ZC190.4, zfh-2, zfp-1, zoo-1
